Organism: Mus musculus
Source: miEAA, miRTarBase mature

microRNAs (2):
mmu-miR-3086-3p, mmu-miR-5098

microRNA set: Nat8f6
